# TM9SF2

Organism: Homo sapiens
Source: Harmonizome dataset Pathway Commons Protein-Protein Interactions
Set type: interacting protein
Association: protein-protein associations from low-throughput or high-throughput protein-protein interaction data
Measurement: association by data aggregation

transmembrane 9 superfamily member 2. This gene encodes a member of the transmembrane 9 superfamily. The encoded 76 kDa protein localizes to early endosomes in human cells. The encoded protein possesses a conserved and highly hydrophobic C-terminal domain which contains nine transmembrane domains. The protein may play a role in small molecule transport or act as an ion channel. A pseudogene associated with this gene is located on the X chromosome. [provided by RefSeq, Oct 2012] (NCBI Entrez Gene Database, 9375)

Genes (334):
ABCC1, ABHD12, ACOT8, ACTB, AFG3L2, AIFM1, ALG1, ALYREF, ANKHD1, ARCN1, ARL8A, ASPH, ATP1A1, ATP1B3, ATP2A2, ATP5F1A, ATP5F1C, ATP5F1D, ATP5MF, ATP5MG, ATP5MK, ATP5PB, ATP5PD, ATP5PF, ATP5PO,
ATXN10, ATXN2L, AUP1, AURKB, BAG2, BAX, BCAP31, BSG, BZW1, C1QBP, C3, CALM1, CANX, CCDC124, CCDC47, CCDC85C, CCT2, CCT5, CCT7, CDIPT, CEPT1, CHCHD3, CHCHD6, CHP1, CLPB,
CLPP, CLPTM1, CLPTM1L, CLPX, CLTA, COX17, COX4I1, COX5A, COX6C, COXFA4, CPT2, CSE1L, CYB5B, CYB5R3, DAD1, DDOST, DHCR7, DHRS7, DHRS7B, DNAJA1, DNAJA2, DNAJA4, DNAJC11, DNAJC7, DPM1,
E2F1, ECPAS, EEF1B2, EEF1G, EEF2, EIF2S1, EIF4A1, ELOB, ELOC, EMD, EPHX1, EPRS1, ERLIN2, ESYT2, FAM162A, FAM186B, FANCD2, FANCI, FARSA, FASTKD5, FKBP8, GCN1, GID8, GIGYF1, GNB3,
GOLT1B, GTF3C3, GTF3C5, HACD3, HADHA, HADHB, HM13, HNF4A, HNRNPD, HNRNPDL, HNRNPK, HNRNPM, HSD17B12, HSP90AA1, HSP90AB1, HSPA6, HSPBP1, IARS1, IMMT, IMPDH2, IRAK1, IRS4, KPNA2, KPNB1, KRTCAP2,
LAMP1, LETM1, LMAN1, LMAN2, LPGAT1, LRPPRC, LYPLAL1, M6PR, MAD2L1, MAIP1, MARS1, MBOAT7, MLF2, MLLT11, MMGT1, MMS19, MTA2, NAP1L1, NDUFA13, NDUFA5, NDUFA8, NDUFAF3, NDUFAF4, NDUFS3, NDUFS7,
NIPSNAP1, NOMO3, NPC1, NRF1, NUCLEOLIN, NUP205, OSBPL8, PABPC1, PARP1, PCBP1, PCBP2, PCNA, PCYOX1, PGRMC1, PGRMC2, PHB1, PHB2, PHGDH, PIGN, PNKD, POLDIP2, POLR2H, PPP2CB, PPP2R1A, PPP2R1B,
PPP2R5C, PPP6C, PRKDC, PSMD2, PSMD6, PTRH2, RAB10, RAB11A, RAB14, RAB1B, RAB21, RAB5C, RAB6A, RAB7A, RAB9A, RAD23A, RANBP1, RANBP9, RBBP4, RCN2, RFT1, RPL12, RPL13, RPL15, RPL17,
RPL18, RPL19, RPL21, RPL22, RPL23, RPL23A, RPL26, RPL27, RPL29, RPL3, RPL35, RPL36, RPL4, RPL5, RPL6, RPL7, RPL8, RPLP1, RPLP2, RPN1, RPN2, RPS14, RPS27, RPS28, RPS3A,
RPS4X, RPS6, RPSA, RUVBL1, RUVBL2, SACM1L, SCAMP3, SCO2, SDF4, SDHA, SEC22B, SEC61A1, SEC61B, SEL1L, SERBP1, SFXN1, SKP1, SLC16A1, SLC1A5, SLC25A1, SLC25A10, SLC25A11, SLC25A12, SLC25A13, SLC25A18,
SLC25A3, SLC25A4, SLC25A5, SLC25A6, SLC37A4, SLC3A2, SMAD4, SMC4, SNRPF, SPNS1, SPTLC1, SRPRB, SRSF2, SRSF7, SSR1, SSR3, SSR4, ST13, STAT2, STAT3, STIP1, STOML2, STT3A, STT3B, STUB1,
SURF4, SV2A, SYNGR1, SYNJ2BP, TAF1, TAGLN2, TARS2, TECR, TFRC, TIMM10, TIMM23, TIMM50, TM9SF3, TMCO1, TMED10, TMED2, TMEM109, TMEM205, TMEM33, TMX1, TNPO2, TNPO3, TNS2, TOMM22, TOMM70,
TRIM28, TTC1, TUBB, TUBB2A, TUBB3, TUBB4A, TUBB4B, TUBB6, TXN, UBC, UBE2C, UFL1, UNC93B1, UQCRC1, UQCRC2, USP7, VAMP3, VAPA, VAT1, VDAC1, VDAC2, VIM, XPO1, XPO5, XPOT,
XRCC5, YBX1, YIPF3, YIPF5, YWHAB, YWHAE, YWHAZ, ZMPSTE24, ZNG1F

Link: http://www.ncbi.nlm.nih.gov/gene/9375
